Lysyl oxidase homolog 2 (LOXL2)
Therapeutic Target Database, clinical trial target

Gene: LOXL2
Synonyms: Lysyl oxidaserelated protein WS914; Lysyl oxidaserelated protein 2; Lysyl oxidaselike protein 2; LOXL2
EC number: EC 1.4.3.13
Function: Mediates the post-translational oxidative deamination of lysine residues on target proteins leading to the formation of deaminated lysine (allysine). When secreted in extracellular matrix, promotes cross-linking of extracellular matrix proteins by mediating oxidative deamination of peptidyl lysine residues in precursors to fibrous collagen and elastin. Acts as a regulator of sprouting angiogenesis, probably via collagen IV scaffolding. When nuclear, acts as a transcription corepressor and specifically mediates deamination of trimethylated 'Lys-4' of histone H3 (H3K4me3), a specific tag for epigenetic transcriptional activation. Involved in epithelial to mesenchymal transition (EMT) via interaction with SNAI1 and participates in repression of E- cadherin, probably by mediating deamination of histone H3. Also involved in E-cadherin repression following hypoxia, a hallmark of epithelial to mesenchymal transition believed to amplify tumor aggressiveness, suggesting that it may play a role in tumor progression. Acts as a regulator of chondrocyte differentiation, probably by regulating expression of factors that control chondrocyte differentiation.

Drugs by highest clinical status
Phase 2: GS-6624
Preclinical: Beta-aminopropionitrile
